LY53857
Homo sapiens, DSigDB

Evidence: PubChem bioassay activity

Targets (3):
- HTR2A (5-hydroxytryptamine receptor 2A)
- ALDH1A1 (aldehyde dehydrogenase 1 family member A1): Potency 1.7783 uM
- HTR2B (5-hydroxytryptamine receptor 2B)
